Aggrecanase-1 (ADAMTS4)
Therapeutic Target Database, patented-recorded target

Gene: ADAMTS4
Synonyms: Aggrecanase 1; ADMP-1; ADAMTS4; ADAM-TS4; ADAM-TS 4; A disintegrin and metalloproteinase with thrombospondin motifs 4
Class: Peptidase
EC number: EC 3.4.24.82
Function: Cleaves aggrecan, a cartilage proteoglycan, and may be involved in its turnover. May play an important role in the destruction of aggrecan in arthritic diseases. Could also be a critical factor in the exacerbation of neurodegeneration in Alzheimer disease. Cleaves aggrecan at the '392-Glu-|-Ala-393' site.

Drugs by highest clinical status
Patented: 1607004-34-1 (inhibitor); US9206139, 4 (inhibitor); US9206139, 5 (inhibitor)
Terminated: SC-44463 (inhibitor)
Investigative: (R)-2-(biphenyl-4-sulfonylamino)-propionic acid (inhibitor); MMI270 (inhibitor)
